# tRNA (cytidine(34)-2'-O-ribose)-methyltransferase activity

Organism: Homo sapiens
Source: Gene Ontology annotations
Aspect: molecular function
Evidence codes: IBA biological aspect of ancestor

Catalysis of the reaction: cytidine(34) in tRNA + S-adenosyl-L-methionine = 2'-O-methylcytidine(34) in tRNA + H+ + S-adenosyl-L-homocysteine.

Genes annotated directly (1):
- FTSJ1 (FtsJ RNA 2'-O-methyltransferase 1): enables, IBA

Identifier: GO:0141098
Synonyms: tRNA (cytidine 34-2'-O)-methyltransferase activity; tRNA (cytidine(34)-2'-O)-methyltransferase activity
Parent terms: is a tRNA (cytidine) methyltransferase activity
